# bexarotene

Organism: Homo sapiens
Source: Harmonizome dataset GeneRIF Biological Term Annotations
Set type: biological term
Association: gene-biological term associations from literature-supported statements describing functions of genes
Measurement: association by literature curation

Genes (10):
CCL17 CCR4 CETP FOS IGFBP6 JUN KAT2B KRAS RARB RXRA
